P450-containing electron transport chain
Arabidopsis thaliana, Gene Ontology annotations

A electron transport chain in which one or more electron carriers operate to transfer electrons from donors to a cytochrome P450 protein or domain. Electron carriers operating in this chain include FAD-containing flavoproteins or domains, FMN domains, ferredoxins and cytochrome b5. The reduced cytochrome P450 functions as the terminal oxidase and participates in a wide range of biochemical pathways.

Identifier: GO:0140647
Parent terms: is a electron transport chain
Aspect: biological process
Evidence codes: IEA electronic annotation

Genes annotated directly: involved in, IEA (5):
PnsB3, AT3G07480, AT4G32590, MFDX1, MFDX2
